gag
Homo sapiens, Harmonizome dataset GeneRIF Biological Term Annotations

Set type: biological term
Association: gene-biological term associations from literature-supported statements describing functions of genes
Measurement: association by literature curation

Genes (92):
ABCE1, ACTB, ACVRL1, ADAMTS5, ANXA2, AP3D1, APOBEC3G, APOE, AVPR2, B3GALT6, B3GAT1, B4GALT7, BANF1, BGN, BST2, CANT1, CCL4, CD63, CD81, CD82, CD9, CNP, CRHR1, DCN, DNAH1,
ETF1, EXTL2, FLNA, FMR1, GCLC, GNAL, HBB, HERC5, HLA-A, HLA-B, HLA-C, HLA-F, IFITM1, IFITM2, IFITM3, IGF2BP1, IL2, ISG15, ITK, ITPR1, KARS1, KDR, KIF4A, KIR2DL2, LCK,
LPL, MAPK1, MEIS1, MTDH, NEDD4, NEWENTRY, NPC1, NPC2, NRP1, NXF1, PDCD6IP, PDZD8, PLIN3, PPIA, PRKCSH, PRKCZ, PRKRA, PRNP, PRP4K, SELPLG, SERPINA1, SGCE, SOCS1, SPN, SRSF5,
SRSF6, SSB, STAU1, TGFB1, THAP1, TNF, TNPO3, TOM1L1, TOR1A, TRIM22, TRIM5, TSG101, UBE2I, VPS28, WWP1, WWP2, XPO1
